Organism: Homo sapiens
Source: DSigDB
Evidence: ChEMBL activity

Targets (7):
- DRD2 (dopamine receptor D2)
- CYP2D6 (cytochrome P450 family 2 subfamily D member 6 (gene/pseudogene)): AC50 12589.2 nM; Potency 12589.3 nM
- NFKB1 (nuclear factor kappa B subunit 1): Potency 6309.6 nM
- THPO (thrombopoietin): Potency 10000.0 nM
- HSD17B10 (hydroxysteroid 17-beta dehydrogenase 10): Potency 631.0 nM; Potency 3162.3 nM
- CYP1A2 (cytochrome P450 family 1 subfamily A member 2): AC50 12589.2 nM
- DRD1 (dopamine receptor D1)

Compound: DIHYDREXIDINE
